# CDK5RAP3

Organism: Homo sapiens
Source: Enrichr library BioPlex 2017
Set type: proteins that physically interact with the named protein or belong to its complex
Resource: http://bioplex.hms.harvard.edu/

Genes (16):
AMTN, CD274, DDRGK1, MRPS7, PACC1, PIP4P2, PLD2, SIGLECL1, SRPRB, TMED1, TMED4, TMED9, TPTE2, TRIM44, UFL1, UPF3A
